# testicular granulosa cell tumor

Organism: Homo sapiens
Source: Harmonizome dataset DISEASES Text-mining Gene-Disease Association Evidence Scores
Set type: disease
Association: gene-disease associations from automated text-mining of biomedical literature
Measurement: association by text-mining

Genes (23):
- CD99 (CD99 molecule (Xg blood group))
- FOXL2 (forkhead box L2)
- CALB2 (calbindin 2)
- AMER1 (APC membrane recruitment protein 1)
- AFP (alpha fetoprotein)
- WT1 (WT1 transcription factor)
- HES5 (hes family bHLH transcription factor 5)
- GNRH1 (gonadotropin releasing hormone 1)
- NR5A1 (nuclear receptor subfamily 5 group A member 1)
- INHA (inhibin subunit alpha)
- AMD1 (adenosylmethionine decarboxylase 1)
- HSD3B1 (hydroxy-delta-5-steroid dehydrogenase, 3 beta- and steroid delta-isomerase 1)
- DICER1 (dicer 1, ribonuclease III)
- CSH1 (chorionic somatomammotropin hormone 1)
- CSH2 (chorionic somatomammotropin hormone 2)
- IGFBP2 (insulin like growth factor binding protein 2)
- PIDD1 (p53-induced death domain protein 1)
- EWSR1 (EWS RNA binding protein 1)
- MLANA (melan-A)
- SMAD5 (SMAD family member 5)
- AMH (anti-Mullerian hormone)
- IGF1 (insulin like growth factor 1)
- ENO2 (enolase 2)
